# NOVOBIOCIN SODIUM

Organism: Homo sapiens
Source: DSigDB
Evidence: approved drug, PubChem bioassay activity

Targets (1):
- PPARG (peroxisome proliferator activated receptor gamma)
